# T Cytotoxic Cell, lymph node

Organism: Homo sapiens
Source: Human Reference Atlas ASCT+B tables
Organ: lymph node
References: Hsu SM, Jaffe ES. Phenotypic expression of T lymphocytes in thymus and peripheral lymphoid tissues. Am J Pathol. 1985 Oct;1211:69-78. PMID: 3931482; PMCID: PMC1888042.; Appay V, van Lier RA, Sallusto F, Roederer M. Phenotype and function of human T lymphocyte subsets: consensus and issues. Cytometry A. 2008 Nov;7311:975-83. https://doi.org/10.1002/cyto.a.20643. PMID: 18785267.; https://doi.org/10.1002/cyto.a.20643

Gene markers (4):
- GZMB (granzyme B)
- GZMK (granzyme K)
- CD3D (CD3 delta subunit of T-cell receptor complex)
- CD8A (CD8 subunit alpha)

Protein markers (5):
- CD3+
- CD8+
- Perforin+
- Granzyme B+
- TIA-1+

Located in: Interfollicular Cortex; Paracortical Cord
